# 500 genes up-regulated by SARS-CoV-2 in A549-ACE2 cells from GSE154613 amlodipine

Organism: Homo sapiens
Source: Enrichr library COVID-19 Related Gene Sets 2021
Set type: gene sets from coronavirus studies: infection signatures, host interactors and screen hits
Resource: https://maayanlab.cloud/covid19/

Genes (454):
CAAP1, BTG3, RBMS1, NDFIP2, RSL24D1, TMED5, PCMTD2, ZNF566, ZFAND6, ABRACL, CHMP5, SLC30A5, PROS1, CREG1, AP5M1, LIMS1, IER3IP1, PCNP, EID1, IPMK, NUDCD2, ATP13A3, LPCAT2, IFT80, CBFB,
LYPLA1, CBX3, ACTR2, SEC61G, SRSF2, PRRC1, FAM91A1, ANKRD46, SRGAP2C, PI4K2B, FLRT3, UBE2B, SRGN, CISD2, UHMK1, MOSPD1, TMEM106B, HOOK3, CXCL3, RAP2A, TMEM245, ACBD3, SGPP1, YPEL5, SNRPE,
PHF6, CYCS, CLIP4, TMEM65, OSTC, GTF2A1, IFNGR1, RRM2B, ZMPSTE24, CRIPT, MDFIC, MIER3, TMSB4X, ERH, PLEKHF2, CDC42SE2, PRKAA2, SOAT1, GMFB, RPRD1A, FAR1, CDC50A, ZDHHC2, CXADR, TAPT1,
IL6ST, FDX1, LARP4, PIGF, KRAS, IMPA1, SERP1, PGRMC2, CAPZA2, SOCS4, TIA1, PSMA1, TMEM41B, RDX, RPL34, CLDN12, TMX1, DPY19L4, GNG12, TM6SF1, RAB2A, NUDT21, PM20D2, NUFIP2, STXBP5,
MARCKS, SPOPL, KDELR2, PTGS2, FBXL3, UBLCP1, SPTLC1, HMGN4, NUS1, ANP32E, ITM2B, DEK, NAA30, LAMTOR5, SAR1B, ZBTB41, TFPI2, GLRX2, QPCT, LACTB2, SMAD5, CLIC4, LBR, PCGF5, LPGAT1,
EXOC5, TMEM170B, MBTD1, MTFR1, TSPAN13, MLLT11, SPRED1, OSTM1, REEP3, PTAR1, ATP6AP2, MMD, TFPI, ACSL4, GOLT1B, RAB11FIP2, BCAP29, VMA21, TSPAN6, KIAA1586, OTUD6B, CCNC, LAMTOR3, ELMOD2, SOCS5,
ABCB10, BTBD1, SNAP23, LIN7C, CASD1, RAP2C, ARPP19, SEMA3C, CGGBP1, UBE2Q2, ELK4, TMEM123, TAF9B, MOB1B, PCGF6, CMTM6, FAM199X, SRSF11, TRAM1, HPGD, RAP1A, ZMAT3, RPS29, CD164, SCAMP1,
MZT1, THAP5, SLC4A7, PDLIM5, SAMD8, KLHL28, VAMP7, EDEM1, PRKAA1, SDHC, SCML1, RPS27L, PLA2G12A, ARL5A, GNB4, LSM5, ABHD3, ZRANB2, ELL2, FAM169A, PPP3CA, MORF4L1, GGH, PDE4D, SLC2A13,
CMPK1, MAT2B, ALG10, B2M, CCL20, CCDC39, LRRC58, FAM3C, HS2ST1, TMEM9B, NRAS, UBE2W, FMR1, SLC38A2, ZNF770, CCL2, RBM7, STXBP3, SH3BGRL, EIF1AX, FGF2, PGAP1, SLC25A36, CPEB4, OTUD1,
SRP9, OSBPL8, PURB, CD2AP, MBNL2, WASL, RAB8B, TBL1XR1, DENND1B, TMEM167A, PTP4A1, BTG1, FPGT, TMEM258, UBE2D1, TRUB1, RAB18, SYPL1, NDFIP1, PON2, SDHD, ZBED5, ECHDC1, DSTN, GULP1,
KITLG, NEK7, ZXDB, ATF2, TXN, ZDHHC21, CRYZ, DNAJB9, CREBZF, SVIP, TMEM168, SEC24A, TMEM126B, PTBP3, LMAN1, HSD17B12, ITGB8, BNIP3, MSMO1, RPS6KA3, POMP, RNF11, TMEM165, CHMP2B, MAP9,
DPY19L1, AGPAT5, ETNK1, SMIM14, MED7, SLC39A10, CD46, HINT3, B4GALT6, XIAP, MMGT1, CLDND1, TWF1, VMP1, SLC16A7, TM9SF3, RPS13, SNX10, CALM2, TP53INP1, SSR1, HNRNPA1, PLOD2, COMMD10, ALG10B,
DCK, FOXN2, FAM8A1, TM4SF20, STEAP2, ZBTB6, SIAH1, LYRM7, SOCS6, VAMP4, MGST1, PDCL, TMEM47, PARD6B, RFK, NIPA2, SCOC, DCP2, GFPT1, IDI1, CRLS1, FRS2, RHOQ, YTHDF3, CPOX,
GCLM, UBE2E1, PCMTD1, LCOR, CD47, PAQR3, HSPA13, PNRC1, EGLN1, TWSG1, ARL8B, BTF3L4, JKAMP, HSD17B11, TPD52, DYNLT3, VGLL3, PSMD10, EEF1E1, KLHL24, ZFY, AMD1, QKI, STYX, SLC18A2,
ATP1B3, STARD4, IREB2, HPRT1, FGG, TSNAX, PLEKHA1, SMIM15, PSMA2, AASDHPPT, BET1, YAP1, SCAI, PPP1CB, MTX3, CCPG1, MIER1, IGIP, CHIC1, CAV2, TRIQK, ARMC1, RARRES1, TMED7, YIPF4,
WDR36, CD24, STRN3, DNAJB14, HECTD2, SDCBP, BIVM, ARL6IP5, RCN2, YAF2, PDP1, ELOVL7, LAPTM4A, CDC73, DCUN1D4, RPA3, SOX4, ITGAV, MRPL42, SLC35F5, DPY19L3, GSKIP, MFSD8, SLC36A4, PGM2L1,
RASSF8, POLR3G, B3GNT5, BNIP3L, SMNDC1, DTWD2, SKIL, GNA13, PRDX3, CCNG2, ZNRF2, GJA1, BLOC1S6, SLC30A7, ZDHHC20, FCHO2, ZNF260, COX11, LAMP2, FGFR1OP2, TSEN15, SLC25A32, IL6, GPR160, NDUFA5,
PGGT1B, NAA50, KDSR, RAB27B, MIB1, LYSMD3, COMMD8, TMEM87B, ZDHHC17, GCH1, SPCS3, C1GALT1, PERP, TMX3, GLS, SPTSSA, PNPLA8, GOPC, TMA16, SAT1, TGFBR1, FBXO28, RNASE4, FAM76B, SLC7A11,
TNPO1, UBXN4, PHLDA1, GOLGA8B

Study: GSE154613
